Gene list: glomerulus development
Species: Homo sapiens
Database: Harmonizome dataset GO Biological Process Annotations 2015
Description: The progression of the glomerulus over time from its initial formation until its mature state. The glomerulus is a capillary tuft which forms a close network with the visceral epithelium (podocytes) and the mesangium to form the filtration barrier and is surrounded by Bowman's capsule in nephrons of the vertebrate kidney. The glomerulus is part of the nephron and is restricted to one body segment. (Gene Ontology, GO_0032835)
Link: http://amigo.geneontology.org/amigo/term/GO:0032835
Set type: biological process

Genes (11):
BCL2, ENPEP, HEYL, LGR4, LHX1, PLCE1, PTPRO, TCF21, VANGL2, WT1, WWTR1
